# Bowen-Conradi syndrome

Organism: Homo sapiens
Source: DISEASES (Jensen lab), knowledge channel; confidence from 1 to 5

A syndrome that is characterized by growth delays, failure to thrive and malformations of the head and face that results in infantile death, has material basis in homozygous mutation in the EMG1 gene on chromosome 12p13.

Genes annotated directly (1):
- EMG1 (EMG1 N1-specific pseudouridine methyltransferase): confidence 5, MedlinePlus

Identifier: DOID:0050684
Synonyms: Bowen-Conradi Hutterite syndrome; Bowen Hutterite syndrome; BWCNS
Parent terms: is a autosomal recessive disease; is a syndrome; is a Fetal Growth Retardation; is a Psychomotor Disorders
